# serotonin-activated cation-selective channel complex

Organism: Macaca mulatta
Source: Gene Ontology annotations
Aspect: cellular component
Evidence codes: IBA biological aspect of ancestor; IEA electronic annotation

A protein complex which is capable of serotonin-activated cation-selective channel activity. Mainly found in pre- and postsynaptic membranes of the brain and gastrointestinal tract. Depending on its location it transports Ca2+, Mg2+, Na+ or K+. It is always a pentamer, containing at least the 5HT3A subunit forming 5HT3A homopentamers or 5HT3A/B heteropentamers. In human, 5HT3A/C, A/D and A/E heteropentamers also exist.

Genes annotated directly (1):
- HTR3A (5-hydroxytryptamine receptor 3A): part of, IEA; IBA

Genes annotated directly: part of, IBA; IEA (4):
- A0A1D5QXE5
- HTR3B (5-hydroxytryptamine receptor 3B)
- HTR3C (5-hydroxytryptamine receptor 3C)
- HTR3E (5-hydroxytryptamine receptor 3E)

Identifier: GO:1904602
Synonyms: 5-HT-3 receptor complex; 5-HT3 receptor complex; 5-hydroxytryptamine receptor 3 complex; 5HT3 receptor complex
Parent terms: is a cation channel complex; is a serotonin receptor complex; is a neurotransmitter receptor complex
